# PMC4909214-pone.0157696.s004.xlsx-Supplemental Table 2-Down-regulated Genes

Organism: Homo sapiens
Source: Enrichr library Rummagene signatures
Set type: gene sets mined from supplementary tables of open-access papers
Resource: https://rummagene.com/

Labelled down (439):
MT2A, PLLP, PPP2R2C, MARVELD3, SLC45A2, TUFT1, ABCG1, HOXB2, SERINC2, PLCB1, SERPINB4, INAVA, UGT2B11, TMEM245, DYNLT3, CEACAM5, STXBP2, BIK, KLF15, FZD5, CNKSR3, IER3, RIPK3, ITGA6, AHR,
RASD1, STX18, TADA2A, TMC5, TOB1, CDA, HSD17B2, SERPINB3, GABRP, RASSF7, ELF3, SLC30A2, GAST, SCN5A, PERP, SEMA4B, FHDC1, LIMK2, DSG2, SMAD9, BCL2A1, TMC4, LURAP1L, TNFRSF10D, MTERF1,
PLPP2, AGFG2, ATP8B1, SYNDIG1, ABHD11, MAPK14, ANXA2P2, BMP8B, TTC9, ARHGEF5, TNFRSF10B, SIX1, PHAF1, TNFRSF10C, RETSAT, PHLDA1, FAM3C, GPT2, TMBIM1, NIBAN2, PITPNM3, HEY1, DCAF5, CDKN1A, ANG,
SCGB2A2, UGT2B15, IKZF5, ATP9A, PHLPP1, CTSZ, SIK1, UGT2B17, ADM, MAOA, SCGB2A1, ABHD17C, POC1B-GALNT4, CLEC4E, RNASE4, FGFRL1, TSPAN12, UGT2B4, FUT2BP, DOP1B, EPHA2, SLAIN1, PSAT1, TJP3, MBTPS1,
CLDN3, LRRC3, CDCP1, SHTN1, NTNG2, LRATD1, RPF2, CD9, LLGL2, OR7C2, SLC4A4, ISG20, ERBB3, GRHL2, DHRS13, SLC44A4, CRISP2, IL4R, ACP3, NT5E, KIF16B, BCO1, MKRN1, IL20RA, TMTC2,
SIRAL2, FAM107B, GCNT3, HMGA1, PCK1, PSG6, ELOVL1, BTG2, SH3BGRL2, KDF1, GAL3ST1, DOP1A, ITGA2, RASA4B, TMEM253, CELSR2, PTP4A1, FZD9, RRP15, CDS1, MET, FRMD3, TPD52L1, SACK1H, ATG9A,
LRP11, SFTPD, EPB41L5, PPP1R26, LNX2, ATP7B, GPRC5C, GRAPL, TMOD1, SCNN1B, TNFRSF10A, XK, AGPAT2, ATP1A1, B3GNT2, UGT2B28, ARID5B, MFAP3L, CAMSAP3, TLE1, CTSV, PYY, TC2N, GFRA4, PDZD4,
LPAR2, SHROOM3, SDC4, TMEM154, PTPRF, TOR4A, COL22A1, POPDC3, CRYZ, GLRX, ANKRD42, F11R, ANXA3, FAM149A, PSTK, PKNOX2, SLCO4A1, PRXL2A, HMGCLL1, TLCD3A, TMEM164, SOD2, CXCL13, DHCR24, DBNDD1,
IRX5, PSG3, NEBL, KIAA0040, EOGT, RNASET2, DSC2, CWH43, TMPRSS13, PPARG, RAB25, STK32C, RBM47, MPZL3, SACK1F, TMEM62, ST6GAL1, AGTRAP, ARG2, SERINC5, SPINT1, GALNT4, PSG1, RGS6, MFHAS1,
COL17A1, C4BPA, SLC1A4, DNAJC6, TWF2, RNF186, CRYM, ZDHHC2, THRB, S100A10, MEGF11, PAQR4, PCDH1, PSG9, PODXL, CYB5B, SDCBP2, ZG16B, ANKRD22, FTHL17, SLC35C1, IL19, CLDN5, NET1, TRIM7,
ATP2B1, BCR, CRISP3, CEMIP2, GPR180, HACD2, POPDC1, SINHCAF, KLF5, PIGZ, FTH1P19, DIPK1B, CYB5A, GALP, OR1L6, PCSK6, PFKP, PTPRK, TMEM170A, SLC30A1, MTHFS, CMPK1, HMGCR, MYO5B, MSMO1,
CSRNP1, CTSL, LRIG1, MSLN, ACP4, SIX4, TGIF1, BLNK, HES2, ETS2, RUNDC1, MAPK13, RBP7, CRB3, MMP1, FRMD4B, TP53INP1, ACBD5, PIGN, NR1D2, SLC16A3, JHY, SPEF2, SLC44A3, DSP,
GALR2, PSG4, CNNM4, ENPP4, PYY3, CDC50B, MANSC1, FBXL16, PRSS8, SPTLC3, CDC50A, FRK, CLDN4, KRT8, UPK1B, HAL, HDAC11, ATP1A4, SLC60A1, SH2D4A, MTHFD1L, LBP, CEACAM1, SLCO1A2, PSEN1,
PROSER2, SLC11A2, RETREG1, PKP3, SGK1, MOCOS, TMPRSS4, ATP13A2, CNDP2, SLC44A2, PSG8, AK4, TRPM8, CTNNAL1, CA8, LAMB3, FUT2, HOXB6, SGPP2, CANT1, ABCA3, ELMO3, MKNK2, MOAP1, CHMP4C,
BSPRY, SLC49A4, MT1X, LMO7, HOXB7, VSIG2, COBL, PIERCE2, ATP2C1, SRD5A3, UGT2B10, OVOL1, MISP, EPB41L4B, CEACAM7, EFNA1, ZFAND6, CEACAM6, CD200, OR7C1, RHPN2P1, RASA4, YIF1B, DDR1, STBD1,
OCA2, TRNP1, CLDN7, RPL27A, SLC27A4, PLAAT3, LDHA, SOX7, MKRN4P, NUS1, KCNK13, TMEM61, MFSD6, ACSL3, ALDH2, UGT2B7, CMTM8, GRB7, PSG7, PKP2, SCNN1A, CXADR, SNTG2, GRAP, SLC7A5,
OR1L4, AK4P3, TSPAN1, LRRC8E, JUP, RIPK4, SPINT2, GJB1, GLIS3, FGF18, IL6, CMTM7, TMEM50A, SHB, TLCD1, TEF, ANXA2, B4GALT4, RHPN2, NSG1, FGFR2, ZNF880, KRT18, HNF1B, IRF6,
ZNF185, BMP8A, OVOL2, MAL2, ARHGEF16, FXYD3, SLC35F2, F2RL1, SERPINB8, ITGA3, KCNK1, ARL9, TMEM92, ZDHHC12

Study: PMC4909214
